# repair of mitotic kinetochore microtubule attachment defect

Organism: Homo sapiens
Source: Gene Ontology annotations
Aspect: biological process
Evidence codes: IDA direct assay

The mitotic cell cycle process where kinetochore microtubule attachment defects are corrected.

Genes annotated directly (2):
- AURKB (aurora kinase B): involved in, IDA PMID:22371557
- TTK (TTK protein kinase): involved in, IDA PMID:18243099; IDA PMID:28441529

Identifier: GO:0140273
Synonyms: correction of mitotic kinetochore microtubule attachment defects; repair of mitotic kinetochore microtubule attachment defects
Parent terms: is a repair of kinetochore microtubule attachment defect; is a mitotic cell cycle process; part of mitotic metaphase chromosome alignment
